# autosomal recessive nonsyndromic deafness 29

Organism: Rattus norvegicus
Source: Alliance of Genome Resources disease annotations
Evidence codes: IEA electronic annotation

An autosomal recessive nonsyndromic deafness that is characterized by prelingual onset with severe to profound, stable hearing loss and has material basis in mutation in the CLDN14 gene on chromosome 21q22.

Associated genes (1):
- Cldn14 (claudin 14): implicated via orthology, IEA based on CLDN14 (Hsa), Cldn14 (Mmu)

Identifier: DOID:0110487
Synonyms: autosomal recessive deafness 29; AUTOSOMAL RECESSIVE NONSYNDROMIC HEARING LOSS 29; CLDN14-RELATED CONDITION; DFNB29
Parent terms: is a autosomal recessive nonsyndromic deafness
